Tnfalpha-eiger signaling pathway (TNF)
Drosophila melanogaster, FlyBase signaling pathways

Identifier: FBgg0001560
Child terms with annotated genes: Negative regulators of tnfalpha-eiger signaling pathway (TNF-N) (5); Positive regulators of tnfalpha-eiger signaling pathway (TNF-P) (7); Tnfalpha-eiger signaling pathway core components (TNF-C) (12)

Negative regulators of tnfalpha-eiger signaling pathway (TNF-N) (5):
puc, HUWE1, Alg3, Strip, pont

Positive regulators of tnfalpha-eiger signaling pathway (TNF-P) (7):
ben, CYLD, nopo, POSH, spoon, Traf6, Uev1A

Tnfalpha-eiger signaling pathway core components (TNF-C) (12):
Tace, wgn, msn, Tab2, Tak1, Traf6, hep, lic, grnd, Mkk4, egr, bsk
